Gene set: GOBP_REGULATION_OF_ER_TO_GOLGI_VESICLE_MEDIATED_TRANSPORT
Species: Homo sapiens
Database: MSigDB 2026.2.Hs, GO biological process
Description: regulation of ER to Golgi vesicle-mediated transport
Exact source: GO:0060628

Members (20):
- SEC13 (SEC13 homolog, nuclear pore and COPII component)
- SEC31A (SEC31 homolog A, COPII component)
- TBC1D20 (TBC1 domain family member 20)
- SHISA5 (shisa family member 5)
- SEC31B (SEC31 homolog B, COPII component)
- YIPF5 (Yip1 domain family member 5)
- PGAP1 (post-GPI attachment to proteins inositol deacylase 1)
- LRRK2 (leucine rich repeat kinase 2)
- SEC24B (SEC24 homolog B, COPII component)
- RNF139 (ring finger protein 139)
- SEC24A (SEC24 homolog A, COPII component)
- SORL1 (sortilin related receptor 1)
- SAR1A (secretion associated Ras related GTPase 1A)
- SEC24D (SEC24 homolog D, COPII component)
- GAS1 (growth arrest specific 1)
- SCFD1 (sec1 family domain containing 1)
- RINT1 (RAD50 interactor 1)
- SAR1B (secretion associated Ras related GTPase 1B)
- SEC24C (SEC24 homolog C, COPII component)
- STX18 (syntaxin 18)
